TMEM176B (Homo sapiens): relations recorded in curated interaction databases

TMEM176B interacts with AZGP1 (BioGRID) [PMID 33961781]; BPIFA1 (BioGRID) [PMID 33961781]; BPIFB1 (BioGRID) [PMID 33961781]; CST4 (BioGRID) [PMID 33961781]; DMBT1 (BioGRID) [PMID 33961781]; GLP1R (BioGRID) [PMID 28597972]; HNF4A (BIND) [PMID 14988562]; HP (BioGRID) [PMID 33961781]; IGHM (BioGRID) [PMID 33961781]; IGLC2 (BioGRID) [PMID 33961781]; IGLL5 (BioGRID) [PMID 33961781]; JCHAIN (BioGRID) [PMID 33961781]; KAT5 (IntAct) [PMID 32814053]; LACRT (BioGRID) [PMID 33961781]; LAMP2 (IntAct) [PMID 32814053]; LCN1 (BioGRID) [PMID 33961781]; LCN2 (BioGRID) [PMID 33961781]; LMO3 (IntAct) [PMID 32814053]; LTF (BioGRID) [PMID 33961781]; LYZ (BioGRID) [PMID 33961781]; PIGR (BioGRID) [PMID 33961781]; PPIA (BioGRID) [PMID 33961781]; PPIB (BioGRID) [PMID 33961781]; PRKCA (IntAct) [PMID 32814053]; PRR4 (BioGRID) [PMID 33961781].
TMEM176B interacts with RBM45 (BioGRID) [PMID 33961781]; SCGB2A1 (BioGRID) [PMID 33961781]; SERPINA3 (BioGRID) [PMID 33961781]; SETDB1 (IntAct) [PMID 32814053]; SLC22A2 (BioGRID) [PMID 31318583]; TMEM176A (IntAct/BioGRID) [PMID 32296183]; YWHAG (IntAct) [PMID 32814053].